# Finnish congenital nephrotic syndrome

Organism: Homo sapiens
Source: DisGeNET, all sources
Class: Disease or Syndrome

Score 0.3 or more (1):
NPHS1

Score 0.1 to 0.3 (3):
- ALG1 (ALG1 chitobiosyldiphosphodolichol beta-mannosyltransferase)
- TTC21B (tetratricopeptide repeat domain 21B)
- TTC21B-AS1 (TTC21B antisense RNA 1)

Score below 0.1, mostly text-mined (7):
AFP, ALB, APLP1, NPHS2, TUBA1B, TREH, CRB2

UMLS: C0403399
